Organism: Mus musculus
Source: Alliance of Genome Resources disease annotations
Evidence codes: IEA electronic annotation

Associated genes (1):
- Dvl3 (dishevelled segment polarity protein 3): implicated via orthology, IEA based on DVL3 (Hsa)

Disease: autosomal dominant Robinow syndrome 3
A Robinow syndrome characterized by autosomal dominant inheritance of mesomelia, genital hypoplasia, and distinctive facial features comprising frontal bossing, prominent eyes, and a depressed nasal bridge that has material basis in heterozygous mutation in the DVL3 gene on chromosome 3q27.
Identifier: DOID:0060767
Synonyms: DRS3; DVL3-RELATED CONDITION
Parent terms: is a autosomal dominant disease; is a Robinow syndrome
